# L-alpha-amino acid transmembrane transport

Organism: Sus scrofa
Source: Gene Ontology annotations
Aspect: biological process
Evidence codes: IEA electronic annotation

The directed movement of L-alpha-amino acid across a membrane by means of some agent such as a transporter or a pore.

Genes annotated directly: involved in, IEA (13):
SLC38A4 SLC7A10 SLC22A2 SLC38A11 SLC38A10 SLC38A8 LOC100523732 SLC25A26 SLC43A2 A0A8W4FIG0 LOC100156775 LOC100522735 SLC25A45

Further genes annotated to more specific terms (40):
SLC17A7, SLC1A4, SLC1A3, SLC1A6, SLC7A1, CLN3, SLC1A1, ARL6IP5, SLC38A6, UCP2, SLC25A13, SLC38A5, SLC1A7, TMEM44, SLC7A13, SLC7A2, LOC100628233, SLC43A1, TTYH3, SLC7A8, SLC38A3, SLC7A3, SLC7A4, SLC38A1, TTYH2,
SLC7A11, SLC25A12, SLC66A1, MFSD12, SLC1A2, SLC15A4, SLC25A22, SLC3A1, SLC17A8, LOC100523609, SLC25A15, SLC6A20, SLC1A5, SLC17A6, SLC38A9

Identifier: GO:1902475
Parent terms: is a amino acid transmembrane transport; is a L-amino acid transport; is a carboxylic acid transmembrane transport
Child terms with annotated genes: L-glutamate transmembrane transport (20); L-aspartate transmembrane transport (11); L-histidine transmembrane transport (4); L-ornithine transmembrane transport (2); L-lysine transmembrane transport (4); L-cysteine transmembrane transport (2); L-valine transmembrane transport (1); L-leucine import across plasma membrane (2); L-glutamine import across plasma membrane (1); L-serine import across plasma membrane (1); L-arginine transmembrane transport (11); L-proline transmembrane transport (1); L-alanine transmembrane transport (3)
